Organism: Rattus norvegicus
Source: Alliance of Genome Resources disease annotations
Evidence codes: IEA electronic annotation

Associated genes (1):
- Dzip1l (DAZ interacting zinc finger protein 1-like): implicated via orthology, IEA based on DZIP1L (Hsa)

Disease: polycystic kidney disease 5
A autosomal recessive polycystic kidney disease that has material basis in autosomal dominant inheritance of homozygous mutation in the DZIP1L gene on chromosome 3q22.
Identifier: DOID:0080273
Synonyms: DZIP1L-RELATED CONDITION; PKD5
Parent terms: is a autosomal recessive polycystic kidney disease
